PMC4380230 F2
Homo sapiens, Enrichr library PFOCR Pathways 2023

Study: PMC4380230
Set type: genes read from a pathway figure of a published paper
Resource: https://pfocr.wikipathways.org/

Genes (9):
AGXT2, AR, DHFR, GAPDH, GAPDH-PS15, HMGCR, MET, MTHFR, PARP1
